# regulation of nitric oxide biosynthetic process

Organism: Canis lupus familiaris
Source: Gene Ontology annotations
Aspect: biological process
Evidence codes: IEA electronic annotation

Any process that modulates the frequency, rate or extent of the chemical reactions and pathways resulting in the formation of nitric oxide.

Genes annotated directly (2):
- CX3CR1 (C-X3-C motif chemokine receptor 1): involved in, IEA
- NOSIP (nitric oxide synthase interacting protein): involved in, IEA

Further genes annotated to more specific terms (12):
APOE CLU HSP90AA1 AGXT2 CD36 TNF ATP2B4 PKD2 IL1B DDAH1 IFNG ASS1

Identifier: GO:0045428
Synonyms: regulation of nitric oxide anabolism; regulation of nitric oxide biosynthesis; regulation of nitric oxide formation; regulation of nitric oxide synthesis
Parent terms: is a regulation of biosynthetic process; is a regulation of nitric oxide metabolic process
Regulates: regulates nitric oxide biosynthetic process
Child terms with annotated genes: negative regulation of nitric oxide biosynthetic process (1); positive regulation of nitric oxide biosynthetic process (11)
